# CPEB4

Organism: Homo sapiens
Source: miEAA, NPInter mature

microRNAs (133):
hsa-miR-27a-3p hsa-miR-548d-3p hsa-miR-1283 hsa-miR-938 hsa-miR-374a-3p hsa-miR-617 hsa-miR-301b-3p hsa-miR-888-3p hsa-miR-30e-3p hsa-miR-524-3p hsa-miR-761 hsa-miR-10a-3p hsa-miR-1297 hsa-miR-3666 hsa-miR-1183 hsa-miR-3148 hsa-miR-455-3p hsa-miR-338-3p hsa-miR-142-3p hsa-miR-454-3p hsa-miR-548c-3p hsa-miR-4262 hsa-miR-708-3p hsa-miR-1272 hsa-miR-27b-3p
hsa-miR-377-3p hsa-miR-548o-3p hsa-miR-595 hsa-miR-944 hsa-miR-183-3p hsa-miR-935 hsa-miR-548e-3p hsa-miR-513b-5p hsa-miR-23c hsa-miR-590-3p hsa-miR-371a-3p hsa-miR-548x-3p hsa-miR-4291 hsa-miR-26b-3p hsa-miR-187-3p hsa-miR-195-3p hsa-miR-141-3p hsa-miR-410-3p hsa-miR-126-3p hsa-miR-92a-1-5p hsa-miR-23a-3p hsa-miR-181c-3p hsa-miR-2276-3p hsa-miR-583 hsa-miR-301a-3p
hsa-miR-4307 hsa-miR-4282 hsa-miR-664a-3p hsa-miR-874-3p hsa-miR-16-2-3p hsa-miR-214-3p hsa-miR-561-3p hsa-miR-138-2-3p hsa-miR-520d-3p hsa-miR-875-3p hsa-miR-30a-3p hsa-miR-302d-3p hsa-miR-200a-3p hsa-miR-302b-3p hsa-miR-3143 hsa-miR-15b-3p hsa-miR-130a-3p hsa-miR-578 hsa-miR-125b-2-3p hsa-miR-4305 hsa-miR-4465 hsa-miR-1323 hsa-miR-2054 hsa-miR-181a-2-3p hsa-miR-527
hsa-miR-130b-3p hsa-miR-30b-3p hsa-miR-548a-3p hsa-miR-155-3p hsa-miR-505-3p hsa-miR-380-3p hsa-miR-1243 hsa-miR-1264 hsa-miR-181a-3p hsa-miR-3681-3p hsa-miR-655-3p hsa-miR-26a-2-3p hsa-miR-603 hsa-miR-25-3p hsa-miR-548n hsa-miR-518a-3p hsa-miR-7-2-3p hsa-miR-146b-3p hsa-miR-653-5p hsa-miR-30c-1-3p hsa-miR-96-3p hsa-miR-1208 hsa-miR-19a-3p hsa-miR-219a-1-3p hsa-miR-495-3p
hsa-miR-19b-2-5p hsa-miR-3163 hsa-miR-19b-1-5p hsa-miR-656-3p hsa-miR-363-3p hsa-miR-30d-3p hsa-miR-548f-3p hsa-miR-2053 hsa-miR-543 hsa-miR-181b-5p hsa-miR-499a-3p hsa-miR-573 hsa-miR-92b-3p hsa-miR-4272 hsa-miR-340-3p hsa-miR-367-3p hsa-miR-7-1-3p hsa-miR-1228-3p hsa-miR-513a-3p hsa-miR-3156-5p hsa-miR-128-3p hsa-miR-23b-3p hsa-miR-3134 hsa-miR-154-3p hsa-miR-4295
hsa-miR-4299 hsa-miR-216a-3p hsa-miR-181d-5p hsa-miR-10b-3p hsa-miR-409-5p hsa-miR-4281 hsa-miR-1267 hsa-miR-32-3p
